Organism: Homo sapiens
Source: miEAA, miRTarBase mature

microRNAs (15):
hsa-miR-2117 hsa-miR-3191-5p hsa-miR-326 hsa-miR-330-5p hsa-miR-4261 hsa-miR-4273 hsa-miR-4445-5p hsa-miR-4496 hsa-miR-4677-5p hsa-miR-518c-5p hsa-miR-651-3p hsa-miR-6739-3p hsa-miR-6764-3p hsa-miR-6824-3p hsa-miR-7156-5p

microRNA set: SEZ6
